GO term: regulation of respiratory burst involved in inflammatory response
Species: Homo sapiens
Database: Gene Ontology annotations
Description: Any process that modulates the rate, frequency or extent of a phase of elevated metabolic activity, during which oxygen consumption increases made as a defense response ; this leads to the production, by an NADH dependent system, of hydrogen peroxide (H2O2), superoxide anions and hydroxyl radicals.
Identifier: GO:0060264
Parent terms: is a regulation of immune effector process; is a regulation of innate immune response; is a regulation of inflammatory response; is a regulation of multicellular organismal process; is a regulation of respiratory burst
Regulates: regulates respiratory burst involved in inflammatory response
Child terms with annotated genes: positive regulation of respiratory burst involved in inflammatory response (2); negative regulation of respiratory burst involved in inflammatory response (4)
Aspect: biological process
Evidence codes: IEA electronic annotation; NAS non-traceable author statement

Genes annotated directly (2):
- NCF1 (neutrophil cytosolic factor 1): involved in, IEA
- S100A9 (S100 calcium binding protein A9): involved in, NAS PMID:23123827

Complexes and other annotated entities (1):
- S100A9 complex: involved in, NAS PMID:23123827

Further genes annotated to more specific terms (5):
LBP, INS, RPS19, SLAMF8, GRN
